Gene set: PMC6157291-12864 2018 5027 MOESM8 ESM.xls-MM-HS-05169-HS-GeneName A MAP3K14
Species: Homo sapiens
Database: Enrichr library Rummagene kinases
Study: PMC6157291
Set type: gene sets mined from supplementary tables of open-access papers
Resource: https://rummagene.com/

Genes (11):
EIF2AK2 EP300 HDAC2 HDAC4 HDAC5 HSPA1A IKBKG NFKBIA PSMD2 TP53 YWHAZ
